ubiquitin binding
Mus musculus, Gene Ontology annotations

Binding to ubiquitin, a protein that when covalently bound to other cellular proteins marks them for proteolytic degradation.

Identifier: GO:0043130
Parent terms: is a ubiquitin-like protein binding
Child terms with annotated genes: linear polyubiquitin binding (3)
Aspect: molecular function
Evidence codes: EXP inferred from experiment; IBA biological aspect of ancestor; IDA direct assay; IEA electronic annotation; IMP mutant phenotype; ISO sequence orthology; ISS sequence or structural similarity; NAS non-traceable author statement

Genes annotated directly (18):
- Tom1 (target of myb1 trafficking protein): enables, IEA; ISS; ISO
- Marchf7 (membrane associated ring-CH-type finger 7): enables, IMP PMID:18410486; IBA
- Otub1 (OTU domain, ubiquitin aldehyde binding 1): enables, ISS; IBA; IEA; ISO
- Tax1bp1 (Tax1 (human T cell leukemia virus type I) binding protein 1): enables, NAS PMID:18239685
- Ubr5 (ubiquitin protein ligase E3 component n-recognin 5): enables, IEA; ISS; ISO
- Gga3 (golgi associated, gamma adaptin ear containing, ARF binding protein 3): enables, IEA; ISS; ISO
- Vps36 (vacuolar protein sorting 36): enables, IDA PMID:15755741; IEA; ISO
- Hdac6 (histone deacetylase 6): enables, IDA PMID:11689694; IDA PMID:16810319
- Eps15 (EGFR pathway substrate 15): enables, IDA (part of ubiquitin-dependent endocytosis; directly positively regulates protein tyrosine kinase activity) PMID:15383614; IMP (part of ubiquitin-dependent endocytosis; directly positively regulates protein tyrosine kinase activity) PMID:15383614
- Ubap1 (ubiquitin-associated protein 1): enables, IEA; ISS; IBA; ISO
- Uchl1 (ubiquitin carboxy-terminal hydrolase L1): enables, IDA PMID:12913066; ISS; ISO
- Zfand2b (zinc finger, AN1 type domain 2B): enables, IDA PMID:18467495
- Trp53inp2 (transformation related protein 53 inducible nuclear protein 2): enables, IDA PMID:24713655
- Rad18 (RAD18 E3 ubiquitin protein ligase): enables, IDA PMID:17720710
- Nploc4 (NPL4 homolog, ubiquitin recognition factor): enables, ISO; IEA
- Jarid2 (jumonji and AT-rich interaction domain containing 2): enables, IMP PMID:27892467
- Nsfl1c (NSFL1 (p97) cofactor (p47)): enables, IBA; ISO
- Rev1 (REV1, DNA directed polymerase): enables, IDA PMID:16982685; IEA; ISO

Genes annotated directly: enables, IEA; IBA (4):
Ascc2, Ubap1l, Tollip, Hgs

Genes annotated directly: enables, IBA (13):
Wdr48, Ubxn11, Otub2, Ubxn10, Ubxn2b, Rad23b, Bub3, Ubxn8, Ubxn2a, Uevld, Dnaaf10, Rad23a, Rae1

Genes annotated directly: enables, IBA; IEA; ISO (5):
Tsg101, Vps28, Ubxn7, Faf2, Faf1

Genes annotated directly: enables, IEA (16):
- Gga2 (golgi associated, gamma adaptin ear containing, ARF binding protein 2)
- Tab3 (TGF-beta activated kinase 1/MAP3K7 binding protein 3)
- Stam2 (signal transducing adaptor molecule (SH3 domain and ITAM motif) 2)
- Adrm1b (adhesion regulating molecule 1B)
- Faap20 (Fanconi anemia core complex associated protein 20)
- Amfr (autocrine motility factor receptor)
- Aup1 (ancient ubiquitous protein 1)
- Rnf8 (ring finger protein 8)
- Stam (signal transducing adaptor molecule (SH3 domain and ITAM motif) 1)
- Cuedc2 (CUE domain containing 2)
- Tab2 (TGF-beta activated kinase 1/MAP3K7 binding protein 2)
- Gga1 (golgi associated, gamma adaptin ear containing, ARF binding protein 1)
- Tom1l1 (target of myb1-like 1 (chicken))
- Smarcad1 (SNF2 related chromatin remodeling ATPase with DExD box 1)
- Cuedc1 (CUE domain containing 1)
- Tom1l2 (target of myb1-like 2 (chicken))

Genes annotated directly: enables, ISS; IEA; ISO (18):
Rbck1, Usp16, Ube2n, Nbr1, Mdm2, Adam17, Rnf185, Rnf31, Rnft1, Sprtn, Prkn, N4bp1, Trim32, Sqstm1, Sirt2, Rnf168, Nod1, Nup62

Genes annotated directly: enables, ISO (9):
- Usp5 (ubiquitin specific peptidase 5 (isopeptidase T))
- Sem1 (SEM1, 26S proteasome complex subunit)
- Ube2l6 (ubiquitin-conjugating enzyme E2L 6)
- Optn (optineurin)
- Uchl3 (ubiquitin carboxyl-terminal esterase L3 (ubiquitin thiolesterase))
- Cxcr4 (C-X-C motif chemokine receptor 4)
- Uchl4 (ubiquitin carboxyl-terminal esterase L4)
- Ddi2 (DNA-damage inducible protein 2)
- Klf1 (Kruppel-like transcription factor 1 (erythroid))

Genes annotated directly: enables, IEA; ISO (10):
- Smad3 (SMAD family member 3)
- Dnajb2 (DnaJ heat shock protein family (Hsp40) member B2)
- Dhx16 (DEAH-box helicase 16)
- Birc2 (baculoviral IAP repeat-containing 2)
- Ubxn1 (UBX domain protein 1)
- Tnfaip3 (tumor necrosis factor, alpha-induced protein 3)
- Nedd4 (neural precursor cell expressed, developmentally down-regulated 4)
- Top2a (topoisomerase (DNA) II alpha)
- Mvb12a (multivesicular body subunit 12A)
- Fbxo7 (F-box protein 7)

Genes annotated directly: enables, ISS; ISO (4):
Hspb1, Nod2, Rnf19b, Usp13

Shown not to apply (1):
- Otulinl (OTU deubiquitinase with linear linkage specificity like): enables, ISS

Complexes and other annotated entities (2):
- CRL4-DDB2 E3 ubiquitin ligase complex, CUL4A variant: enables, EXP PMID:22118460
- CRL4-DDB2 E3 ubiquitin ligase complex, CUL4B variant: enables, ISS

Further genes annotated to more specific terms (2):
- Ikbkg (inhibitor of kappaB kinase gamma)
- Map3k7 (mitogen-activated protein kinase kinase kinase 7)
